Organism: Sus scrofa
Source: Gene Ontology annotations
Aspect: biological process
Evidence codes: IBA biological aspect of ancestor; IEA electronic annotation

Genes annotated directly (2):
- MYO3B (myosin IIIB): involved in, IBA; IEA
- EPS8 (EGFR pathway substrate 8, signaling adaptor): involved in, IEA

Further genes annotated to more specific terms (102):
- CFL2 (cofilin 2)
- ESAM (endothelial cell adhesion molecule)
- PLEKHG2 (pleckstrin homology and RhoGEF domain containing G2)
- ADD1 (adducin 1)
- FCHSD1 (FCH and double SH3 domains 1)
- SSH2 (slingshot protein phosphatase 2)
- ARHGAP18 (Rho GTPase activating protein 18)
- A0A287AXW5
- BAIAP2L2 (BAR/IMD domain containing adaptor protein 2 like 2)
- RSL1D1 (ribosomal L1 domain containing 1)
- TMOD3 (tropomodulin 3)
- VASP (vasodilator stimulated phosphoprotein)
- HAX1 (HCLS1 associated protein X-1)
- ABITRAM (actin binding transcription modulator)
- SLIT2 (slit guidance ligand 2)
- PLEK (pleckstrin)
- HIP1R (huntingtin interacting protein 1 related)
- SPTB (spectrin beta, erythrocytic)
- RASA1 (RAS p21 protein activator 1)
- CAPZA3 (capping actin protein of muscle Z-line subunit alpha 3)
- PDXP (pyridoxal phosphatase)
- ARPC5L (actin related protein 2/3 complex subunit 5 like)
- BAIAP2L1 (BAR/IMD domain containing adaptor protein 2 like 1)
- TWF1 (twinfilin actin binding protein 1)
- CAPZA1 (capping actin protein of muscle Z-line subunit alpha 1)
- VIL1 (villin 1)
- KANK3 (KN motif and ankyrin repeat domains 3)
- CYFIP1 (cytoplasmic FMR1 interacting protein 1)
- LIMA1 (LIM domain and actin binding 1)
- FLII (FLII actin remodeling protein)
- F2RL1 (F2R like trypsin receptor 1)
- PTK2B (protein tyrosine kinase 2 beta)
- CYFIP2 (cytoplasmic FMR1 interacting protein 2)
- WAS (WASP actin nucleation promoting factor)
- CYRIA (CYFIP related Rac1 interactor A)
- EVL (Enah/Vasp-like)
- CDC42EP2 (CDC42 effector protein 2)
- SVIL (supervillin)
- BRK1 (BRICK1 subunit of SCAR/WAVE actin nucleating complex)
- PRKCE (protein kinase C epsilon)
- CARMIL1 (capping protein regulator and myosin 1 linker 1)
- CSF3 (colony stimulating factor 3)
- HCLS1 (hematopoietic cell-specific Lyn substrate 1)
- SNX9 (sorting nexin 9)
- TMOD2 (tropomodulin 2)
- TMOD4 (tropomodulin 4)
- CCL11 (chemokine (C-C motif) ligand 11)
- VILL (villin like)
- BAG4 (BAG cochaperone 4)
- GSN (gelsolin)
- DBNL (drebrin like)
- AVIL (advillin)
- CDC42EP1 (CDC42 effector protein 1)
- LMOD1 (leiomodin 1)
- TWF2 (twinfilin actin binding protein 2)
- FCHSD2 (FCH and double SH3 domains 2)
- ARHGAP35 (Rho GTPase activating protein 35)
- CRACD (capping protein inhibiting regulator of actin dynamics)
- CCL26 (C-C motif chemokine ligand 26)
- LATS1 (large tumor suppressor kinase 1)
- SH3BP1 (SH3 domain binding protein 1)
- DSTN (destrin, actin depolymerizing factor)
- COTL1 (coactosin like F-actin binding protein 1)
- LMOD2 (leiomodin 2)
- PFN2 (profilin 2)
- KANK2 (KN motif and ankyrin repeat domains 2)
- PLEKHH2 (pleckstrin homology, MyTH4 and FERM domain containing H2)
- FER (FER tyrosine kinase)
- SPTBN2 (spectrin beta, non-erythrocytic 2)
- CYRIB (CYFIP related Rac1 interactor B)
- ARHGAP28 (Rho GTPase activating protein 28)
- GBA2 (glucosylceramidase beta 2)
- ALOX15 (arachidonate 15-lipoxygenase)
- PAK3 (p21 (RAC1) activated kinase 3)
- ADD2 (adducin 2)
- TMOD1 (tropomodulin 1)
- ARF6 (ADP ribosylation factor 6)
- NCK1 (NCK adaptor protein 1)
- CDC42EP5 (CDC42 effector protein 5)
- LOC102159063 (profilin-2-like)
- CAPZA2 (capping actin protein of muscle Z-line subunit alpha 2)
- CDC42EP3 (CDC42 effector protein 3)
- CAPZB (capping actin protein of muscle Z-line subunit beta)
- NCK2 (NCK adaptor protein 2)
- C1H15orf62 (chromosome 1 C15orf62 homolog)
- MTPN (myotrophin)
- RHOA (ras homolog family member A)
- KANK1 (KN motif and ankyrin repeat domains 1)
- CTTN (cortactin)
- PFN1 (profilin 1)
- SCIN (scinderin)
- KANK4 (KN motif and ankyrin repeat domains 4)
- ARPC5 (actin related protein 2/3 complex subunit 5)
- SSH1 (slingshot protein phosphatase 1)
- NCKAP1 (NCK associated protein 1)
- FRMD4B (FERM domain containing 4B)
- CAPG (capping actin protein, gelsolin like)
- SPTBN1 (spectrin beta, non-erythrocytic 1)
- HYAL1 (hyaluronidase 1)
- CDC42EP4 (CDC42 effector protein 4)
- ARFGEF1 (ADP ribosylation factor guanine nucleotide exchange factor 1)
- SSH3 (slingshot protein phosphatase 3)

GO term: regulation of actin filament length
Any process that controls the length of actin filaments in a cell.
Identifier: GO:0030832
Parent terms: is a regulation of cellular component size; is a regulation of actin cytoskeleton organization
Child terms with annotated genes: regulation of actin polymerization or depolymerization (103)
